microRNA set: COPI coating of Golgi vesicle (GO:0048205)
Species: Mus musculus
Database: miEAA, GO Annotations indirect mature

microRNAs (2):
- mmu-miR-296-5p
- mmu-miR-362-5p
